# heparanase activity

Organism: Gallus gallus
Source: Gene Ontology annotations
Aspect: molecular function
Evidence codes: IEA electronic annotation; ISS sequence or structural similarity

Catalysis of the endohydrolysis of (1->4)-beta-D-glycosidic bonds of heparan sulfate chains in heparan sulfate proteoglycan.

Genes annotated directly (1):
- HPSE (heparanase): enables, IEA; ISS

Identifier: GO:0030305
Parent terms: is a hydrolase activity, hydrolyzing O-glycosyl compounds
